Organism: Rattus norvegicus
Source: Gene Ontology annotations
Aspect: biological process
Evidence codes: IDA direct assay; ISO sequence orthology

Genes annotated directly (2):
- Mdp1 (magnesium-dependent phosphatase 1): involved in, IDA PMID:16670083
- Fn3k: acts upstream of or within, ISO

Further genes annotated to more specific terms (1):
- Aldh1a1 (aldehyde dehydrogenase 1 family, member A1)

GO term: fructosamine metabolic process
The chemical reactions and pathways involving fructosamine, a fructose molecule containing an amino group in place of a hydroxyl group.
Identifier: GO:0030389
Synonyms: fructosamine metabolism
Parent terms: is a amino sugar metabolic process
Child terms with annotated genes: fructosamine catabolic process (1)
